aminomuconate-semialdehyde dehydrogenase (NAD+) activity
Mus musculus, Gene Ontology annotations

Catalysis of the reaction: H2O + NAD+ + 2-aminomuconate semialdehyde = NADH + 2-amino-muconate.

Identifier: GO:0047102
Parent terms: is a aldehyde dehydrogenase (NAD+) activity
Aspect: molecular function
Evidence codes: IEA electronic annotation; ISO sequence orthology; ISS sequence or structural similarity

Genes annotated directly (1):
- Aldh8a1 (aldehyde dehydrogenase 8 family, member A1): enables, IEA; ISS; ISO
